Gene set: oocyte physiology variant
Species: Caenorhabditis elegans
Database: WormEnrichr library Phenotype AutoRIF Predicted zscore
Set type: genes predicted for the term from their co-expression with genes already linked to it

Genes (200):
acr-12, acr-2, apt-9, B0222.1, B0563.6, C01C4.2, C02B8.3, C02H6.3, C12D5.4, C13G3.1, C15C7.4, C34B4.3, capa-1, cha-1, cle-1, clec-194, clh-2, cyp-34A3, degt-1, del-1, del-8, drn-1, exp-2, F02C12.2, F07B10.4,
F09G8.5, F21C10.6, F23D12.3, F32B4.5, F37A4.6, F43C9.2, F44G4.7, F46A8.7, F46B6.2, F47B10.3, F57C7.4, flp-1, flp-19, flp-27, flp-9, frpr-2, frpr-6, gbb-2, gcy-18, glc-3, glr-5, gnrr-5, gpr-158, grl-8, ift-139,
ins-22, ins-23, ins-24, ins-26, ins-3, ins-30, ins-32, ins-9, irk-1, irld-40, irld-42, irld-49, K02F2.5, K04D7.6, K04E7.1, K09E4.4, kcnl-1, kcnl-3, kcnl-4, klp-13, kvs-2, lgc-12, lgc-24, lgc-36, lgc-38,
lgc-4, lgc-57, lgc-58, lim-4, lron-4, lron-5, lron-6, lurp-4, madd-4, mcp-1, mec-12, mec-17, mec-18, mec-3, mec-7, mec-9, mps-1, mtd-1, nhr-158, nhr-167, nhr-189, nhr-196, nlp-17, nlp-21, nlp-50,
nlp-57, nlp-64, nlp-99, nmr-1, nmr-2, npr-16, npr-18, npr-2, npr-29, nssp-24, nssp-30, nssp-50, nssp-52, nssp-54, nssp-55, nssp-58, nssp-6, nssp-86, oig-5, osm-10, pdf-1, pgal-1, pghm-1, pyt-1, R02D5.6,
R05G9.5, R11D1.7, R12G8.1, R13H7.2, rbf-1, sbt-1, ser-2, ser-7, snet-1, snn-1, snt-4, sphr-1, sra-12, srd-27, srd-28, sre-23, srh-130, srh-15, srh-230, srh-268, srh-29, sri-2, sri-21, sri-29, sri-45,
srsy-2, srw-10, srx-73, srz-47, str-260, str-38, str-44, T01C8.3, T02D1.4, T04A8.18, T06E4.7, T06G6.3, T09A5.14, T10G3.8, T13A10.2, T20F5.8, T27A10.2, T28D6.5, tag-180, tbc-18, tbc-8, tig-2, tmem-132, tsp-7, ttr-39,
twk-17, twk-43, tyra-3, unc-119, unc-25, unc-4, unc-46, W02C12.2, wdr-54, xbx-9, Y106G6G.2, Y119C1B.3, Y41C4A.17, Y6B3B.7, ZC132.11, ZC132.3, ZC132.8, ZC132.9, ZC443.4, zig-2, ZK1067.4, ZK418.10, ZK470.1, ZK54.3, znf-474
